# TIE1

Organism: Homo sapiens
Source: Harmonizome dataset Pathway Commons Protein-Protein Interactions
Set type: interacting protein
Association: protein-protein associations from low-throughput or high-throughput protein-protein interaction data
Measurement: association by data aggregation

tyrosine kinase with immunoglobulin-like and EGF-like domains 1. This gene encodes a member of the tyrosine protein kinase family. The encoded protein plays a critical role in angiogenesis and blood vessel stability by inhibiting angiopoietin 1 signaling through the endothelial receptor tyrosine kinase Tie2. Ectodomain cleavage of the encoded protein relieves inhibition of Tie2 and is mediated by multiple factors including vascular endothelial growth factor. Alternatively spliced transcript variants encoding multiple isoforms have been observed for this gene. [provided by RefSeq, Nov 2011] (NCBI Entrez Gene Database, 7075)

Genes (13):
ANGPT4, CDC37, HSP90AA1, HSP90AB1, MDFI, PIK3R1, PSG5, PTPN11, PTPRC, PTPRG, PTPRJ, SUMO1, TEK

Link: http://www.ncbi.nlm.nih.gov/gene/7075
